MP_PALATAL_SHELVES_FAIL_TO_MEET_AT_MIDLINE
Mus musculus, MSigDB 2026.2.Mm, Mammalian Phenotype Ontology

polarized growth towards the midline following palatal shelf elevation does not occur

Exact source: MP:0009888

Members (55):
Bmp7 Bnc2 Cask Cdkn1c Chrd Chuk Crk Dhcr7 Dph1 Esrp1 Fgfr2 Foxe1 Foxf2 Gab1 Gad1 Gas1 Golgb1 Grb2 Gsk3b Gskip Hand2 Hoxa2 Inpp5e Itgav Itgb8
Kcnj13 Kcnj2 Lhx8 Loxl3 Luzp1 Mn1 Nedd4 Osr2 Pak1ip1 Pax9 Pdgfc Pdgfra Pds5a Pds5b Phc1 Prickle1 Rere Rspo2 Runx2 Satb2 Six2 Sox11 Sox2 Sox5 Sp8
Tbx1 Tmem107 Trps1 Vax1 Zeb1
